Organism: Mus musculus
Source: Gene Ontology annotations
Aspect: biological process
Evidence codes: IEA electronic annotation; IMP mutant phenotype

Genes annotated directly (9):
- Efemp2 (epidermal growth factor-containing fibulin-like extracellular matrix protein 2): involved in, IMP PMID:23636094
- Ramp2 (receptor (calcitonin) activity modifying protein 2): involved in, IMP PMID:18097473
- Adm (adrenomedullin): involved in, IMP PMID:18097473
- Eng (endoglin): involved in, IMP (occurs in great vessel of heart) PMID:17628518
- Comp (cartilage oligomeric matrix protein): acts upstream of or within, IMP PMID:21350216
- Hey2 (hairy/enhancer-of-split related with YRPW motif 2): involved in, IEA
- Ednra (endothelin receptor type A): involved in, IMP PMID:24412386
- Sgcb (sarcoglycan, beta (dystrophin-associated glycoprotein)): acts upstream of or within, IMP PMID:10678176
- Hes1 (hes family bHLH transcription factor 1): involved in, IMP PMID:20122914

Further genes annotated to more specific terms (4):
- Notch1 (notch 1)
- Pbrm1 (polybromo 1)
- Smad6 (SMAD family member 6)
- Vegfa (vascular endothelial growth factor A)

GO term: vascular associated smooth muscle cell development
The process aimed at the progression of a vascular smooth muscle cell over time, from initial commitment of the cell to a specific fate, to the fully functional differentiated cell. A vascular smooth muscle cell is a non-striated, elongated, spindle-shaped cell found lining the blood vessels.
Identifier: GO:0097084
Synonyms: vascular smooth muscle cell development
Parent terms: is a muscle cell development; part of vascular associated smooth muscle cell differentiation
Child terms with annotated genes: cardiac vascular smooth muscle cell development (5)
